Transcription factor: RAX2 (retina and anterior neural fold homeobox 2)
Species: Homo sapiens
Database: DoRothEA, low-confidence levels D and E
Confidence scale: A (highest, curated) to E (lowest, predicted from motifs or co-expression)

Confidence E, positive mode of regulation (425):
ELMO1 STAMBP PIK3C2A KL C1orf216 ZNF517 CEMP1 HSPA9 GPR143 OR2L3 REG1B ALDH1B1 ELP1 DHRS7C GPBP1 HMGA1 CMA1 GOLGA8O CLLU1 ZNF382 GAS7 RAB3GAP1 H3C13 TSGA13 LCA5L
SLC35D1 RERG CNTNAP5 CEMIP2 CNGA3 GSTK1 DHX35 MEOX1 LRRC4B PLAAT3 IRX2-DT DTHD1 PTPN13 NFATC4 SPHK1 PFDN4 ARHGAP24 CDK8 MYH3 H2AC8 APBA2 CEP350 LONRF1 SHCBP1 EBP
VPS54 STS AQP9 CATIP YWHAQ STON2 HERC4 HMMR TUBGCP4 FZD2 PNPO SYNE1 FRMPD3 DELE1 LMO2 OR10H3 KDM4C RSAD2 SELENOO ARHGAP18 FBXO25 COLQ HDHD2 TLR4 MDGA1
OTOR GAB1 GCDH EML6 SND1 RANBP9 SZT2 C6orf62 SLC38A1 PRKG1 KRT25 ANAPC4 ACSF3 NMRK1 LTBP1 DAND5 PEPD AFG2B PSME3 SOSTDC1 OSCP1 TGM3 OR13C3 PRSS3 USP9Y
OR2L2 BCAT1 UBR3 STIM2 TMEM69 TMEM91 DKK2 NCAPG2 WDR35 DNTTIP2 TMEM256 SLC18A1 MRPL51 INSC BLTP1 AGPAT4 SCN4B TOX2 MIGA2 MSH6 ZIC5 FCAMR UMOD PDE4D KATNAL2
LRCH4 MARCKS MYSM1 OR13A1 CRISPLD1 GJD4 GABRA4 H3C8 VTI1A CLASP1 CYB5B ZNF493 RECQL CHRNB1 AGAP4 TESK2 SRI VGLL4 ARL16 MLLT6 ARHGEF18 GABRG1 TAL1 BLOC1S5 SEC31A
CHRD GRAMD1C TRIM31 DCP1A SERPINI2 OR2H1 SLC7A8 CALCOCO1 USP1 COQ10B HOXD4 IFI6 LIMK2 FRMD4A SLFN12L ABTB3 ZNF280D CSN1S1 NRG1 VPS8 HEPACAM SLC24A5 AKAP9 PIWIL2 APIP
PIK3C3 FAM186A H2BC5 SLC35F4 TMPRSS15 ZNF556 BET1 SLC5A12 INHBA MAP1S TPD52 NPM2 KCNJ13 ESRRB ZNF718 VPS39 OR2L5 LARP1 ILF3 OR2J2 RYR1 ARFGEF3 TBC1D4 FBXL7 RPS27A
TCP1 CNGB3 UPF1 TLE3 FOXP2 GRK6 HMGN1 PSORS1C2 CHD1 TRAF3IP2 DTD1 CCT8 APP CLDN2 SSX3 ISCA1 WDR25 NXT2 ETFA NFXL1 NUDT7 MLLT3 EOMES HIVEP3 PIP5K1B
STIL SUCLG2 HLA-DQA2 ATP6V0A4 IFT172 ZNF655 MAP3K8 VWC2 CPEB4 VWA3A NAV1 KRT80 CFAP65 UGT2B15 GOLT1B RNF150 ABCA7 AMBRA1 CYP3A43 CLK3 CDSN PDE4C PIAS4 SSX4B AKT2
NRL ARMCX1 CRYL1 LDAH DMD SAMHD1 UHMK1 PTH2 MAGEB1 MFAP3L CSNK1G1 OR2L8 STK35 TBC1D20 SPTLC2 DPP4 SCIMP TMEM161A TBC1D10A BRINP2 ARID4B ZNF644 GOLGA8R YIF1B COPA
DEXI VPS13A ZNF337 KIF5B PSMB1 HIPK3 OR52W1 MPPED2 OR9Q2 RIMS1 MYCBP2 PRDM10 PRP4K TNRC6C B9D2 IFNA16 VCX3A COL10A1 TRDMT1 GOLM1 NCAPD2 SLC17A1 ZNF713 LRRC23 TP53BP1
PDZD2 ANKLE2 SOX3 EIF4G3 FAM174C LRRC2 MYH9 PRPF8 NUCB2 IRX2 RMDN2 ATP6V0A1 APOL6 ASB8 GUF1 HMX3 SLN MYBPC1 OR52A5 GRAP2 CLSTN3 CREBRF PRAC2 HSPBAP1 KIF6
ACSL1 C17orf78 RTBDN GIP SCN8A L3MBTL4 ALLC ARL4A AOAH RNF133 DNAH6 MSL1 SYT14 ENAM C1orf122 MAGEF1 MRRF CDHR1 OR10H4 PLAA MCM9 LAPTM4A VMA22 GDI2 MAPK8
UGT2B17 MGRN1 STAT1 HTRA4 SMTNL2 LMBRD2 MED8 KLF14 NKAPD1 DPP6 PRG4 CEP76 DSG1 GNGT1 RFTN1 KCNA1 C1QL1 ANKRD28 SGMS2 MALT1 OR2J3 PANK1 C18orf32 CAPS2 SLC25A19
PRPS1L1 ALDH1A2 NEU1 VCX3B ZMYND11 DCAF11 NAGPA DICER1 SEC14L1 GSK3B ATP9B REX1BD CA14 DPP8 PICALM FAS TECTA SLC7A7 SLC17A2 BCAS3 PRAC1 KRT23 TTC3 STAT2 OVCH2
NKAIN4 MS4A6E METTL17 TNNC1 ADH1B UTY MAGEE1 RICTOR ABCC11 PNRC1 ADD1 CALM1 GNG8 PARP2 DIRAS3 OR13C4 COL28A1 HFE C11orf58 NANOGNB LINC02914 FHOD3 PCDH15 FAT4 RPS6KB1
